Organism: Homo sapiens
Source: Enrichr library PFOCR Pathways 2023
Set type: genes read from a pathway figure of a published paper
Resource: https://pfocr.wikipathways.org/

Genes (11):
- TUBB (tubulin beta class I)
- AIP (AHR interacting HSP90 co-chaperone)
- LPA (lipoprotein(a))
- IGFBP3 (insulin like growth factor binding protein 3)
- CAV2 (caveolin 2)
- MSX1 (msh homeobox 1)
- ACTB (actin beta)
- NRIP1 (nuclear receptor interacting protein 1)
- ETV1 (ETS variant transcription factor 1)
- TMPRSS2 (transmembrane serine protease 2)
- IGFBP7 (insulin like growth factor binding protein 7)

Gene set: PMC7465013 F5
Study: PMC7465013
